# LINC01431

Organism: Homo sapiens
Source: Enrichr library lncHUB lncRNA Co-Expression
Set type: genes whose expression correlates most with the named gene across public RNA-seq samples
Resource: https://amp.pharm.mssm.edu/lnchub/

Genes (100):
- ABHD14A (abhydrolase domain containing 14A)
- ANAPC15 (anaphase promoting complex subunit 15)
- ANKRD13C-DT (ANKRD13C divergent transcript)
- ANTKMT (adenine nucleotide translocase lysine methyltransferase)
- ARIH2OS (ARIH2 opposite strand lncRNA)
- ATP5F1D (ATP synthase F1 subunit delta)
- ATP5IF1 (ATP synthase inhibitory factor subunit 1)
- ATP5MC1 (ATP synthase membrane subunit c locus 1)
- ATP5MG (ATP synthase membrane subunit g)
- BANF1 (barrier to autointegration nuclear assembly factor 1)
- BLOC1S1 (biogenesis of lysosomal organelles complex 1 subunit 1)
- BRICD5 (BRICHOS domain containing 5)
- C11orf71 (chromosome 11 open reading frame 71)
- C19orf53 (chromosome 19 open reading frame 53)
- C19orf73 (chromosome 19 open reading frame 73)
- CATSPERH (catsper channel auxiliary subunit eta)
- CCDC106 (coiled-coil domain containing 106)
- CCDC142 (coiled-coil domain containing 142)
- CDPF1 (cysteine rich DPF motif domain containing 1)
- CHCHD10 (coiled-coil-helix-coiled-coil-helix domain containing 10)
- CNBD2 (cyclic nucleotide binding domain containing 2)
- COX5B (cytochrome c oxidase subunit 5B)
- COX8A (cytochrome c oxidase subunit 8A)
- CUTA (cutA divalent cation tolerance homolog)
- DALRD3 (DALR anticodon binding domain containing 3)
- DNAJC30 (DnaJ heat shock protein family (Hsp40) member C30)
- DNAJC4 (DnaJ heat shock protein family (Hsp40) member C4)
- DPM3 (dolichyl-phosphate mannosyltransferase subunit 3, regulatory)
- DUSP28 (dual specificity phosphatase 28)
- DXO (decapping exoribonuclease)
- ECI1 (enoyl-CoA delta isomerase 1)
- ELOB (elongin B)
- FKBP2 (FKBP prolyl isomerase 2)
- FMC1 (formation of mitochondrial complex V assembly factor 1)
- GLI4 (GLI family zinc finger 4)
- HIGD2A (HIG1 hypoxia inducible domain family member 2A)
- HINT2 (histidine triad nucleotide binding protein 2)
- INO80B-WBP1 (INO80B-WBP1 readthrough (NMD candidate))
- KLHDC9 (kelch domain containing 9)
- LRRC24 (leucine rich repeat containing 24)
- LRTOMT (leucine rich transmembrane and O-methyltransferase domain containing)
- METTL23 (methyltransferase 23, arginine)
- METTL26 (methyltransferase like 26)
- MOSPD3 (motile sperm domain containing 3)
- MRPL38 (mitochondrial ribosomal protein L38)
- MRPL53 (mitochondrial ribosomal protein L53)
- MRPL57 (mitochondrial ribosomal protein L57)
- MRPS26 (mitochondrial ribosomal protein S26)
- NAA38 (N-alpha-acetyltransferase 38, NatC auxiliary subunit)
- NAA80 (N-alpha-acetyltransferase 80, NatH catalytic subunit)
- NDUFA1 (NADH:ubiquinone oxidoreductase subunit A1)
- NDUFA2 (NADH:ubiquinone oxidoreductase subunit A2)
- NDUFA3 (NADH:ubiquinone oxidoreductase subunit A3)
- NDUFA7 (NADH:ubiquinone oxidoreductase subunit A7)
- NDUFAF3 (NADH:ubiquinone oxidoreductase complex assembly factor 3)
- NDUFAF8 (NADH:ubiquinone oxidoreductase complex assembly factor 8)
- NDUFB1 (NADH:ubiquinone oxidoreductase subunit B1)
- NDUFB10 (NADH:ubiquinone oxidoreductase subunit B10)
- NDUFB7 (NADH:ubiquinone oxidoreductase subunit B7)
- NDUFS8 (NADH:ubiquinone oxidoreductase core subunit S8)
- NPRL2 (NPR2 like, GATOR1 complex subunit)
- OXLD1 (oxidoreductase like domain containing 1)
- PCED1A (PC-esterase domain containing 1A)
- PET100 (PET100 cytochrome c oxidase chaperone)
- PEX39 (peroxisomal biogenesis factor 39)
- POLR2J (RNA polymerase II subunit J)
- POP5 (POP5 ribonuclease P/MRP subunit)
- PPP1R35 (protein phosphatase 1 regulatory subunit 35)
- RNASEH2C (ribonuclease H2 subunit C)
- RNF208 (ring finger protein 208)
- SCAND1 (SCAN domain containing 1)
- SCRN2 (secernin 2)
- SMDT1 (single-pass membrane protein with aspartate rich tail 1)
- SMIM11 (small integral membrane protein 11)
- SMIM11B
- SMIM26 (small integral membrane protein 26)
- SPATA24 (spermatogenesis associated 24)
- TAF6L (TATA-box binding protein associated factor 6 like)
- TCEA2 (transcription elongation factor A2)
- TMA7 (translation machinery associated 7 homolog)
- TMEM175 (transmembrane protein 175)
- TMEM223 (transmembrane protein 223)
- TMEM256 (transmembrane protein 256)
- TMEM42 (transmembrane protein 42)
- TRPT1 (tRNA phosphotransferase 1)
- TZMP1 (transition zone microprotein 1)
- UQCC5 (ubiquinol-cytochrome c reductase complex assembly factor 5)
- UQCR10 (ubiquinol-cytochrome c reductase, complex III subunit X)
- USE1 (unconventional SNARE in the ER 1)
- VCF2 (VCP nuclear cofactor family member 2)
- VPS28 (VPS28 subunit of ESCRT-I)
- WBP1 (WW domain binding protein 1)
- ZBED11 (zinc finger BED-type containing 11)
- ZFPL1 (zinc finger protein like 1)
- ZMAT5 (zinc finger matrin-type 5)
- ZNF414 (zinc finger protein 414)
- ZNF580 (zinc finger protein 580)
- ZNF688 (zinc finger protein 688)
- ZNHIT1 (zinc finger HIT-type containing 1)
- ZSCAN1 (zinc finger and SCAN domain containing 1)
